GOBP_POSITIVE_REGULATION_OF_ENDOTHELIAL_CELL_APOPTOTIC_PROCESS
Mus musculus, MSigDB 2026.2.Mm, GO biological process

positive regulation of endothelial cell apoptotic process

Exact source: GO:2000353

Members (24):
Ager, Ano6, Bmp4, Ccl2, Cd160, Cd248, Cd40, Cd40lg, Col18a1, Ecscr, F3, Fasl, Foxo3, Gper1, Itga4, Ngfr, Pdcd4, Plcg1, Prkci, Ptpn1, Rgcc, Tgfb1, Thbs1, Xbp1
